Organism: Xenopus laevis
Source: Alliance of Genome Resources disease annotations
Evidence codes: IEA electronic annotation

Associated genes (4):
- hba1.L: implicated via orthology, IEA based on HBA1 (Hsa)
- hba1.S: implicated via orthology, IEA based on HBA1 (Hsa)
- hba2.L: implicated via orthology, IEA based on HBA2 (Hsa)
- hba2.S: implicated via orthology, IEA based on HBA2 (Hsa)

Disease: hemoglobin H disease
An alpha thalassemia that has material basis in contiguous gene deletion of the hemoglobin alpha-1 (HBA1) and alpha-2 (HBA2) genes on one chromosome 16, and a defect, deletional or nondeletional, in either HBA1 or HBA2 on the other.
Identifier: DOID:0110031
Synonyms: alpha thalassemia, haemoglobin H type; alpha thalassemia, hemoglobin H type; alpha-thalassemia intermedia; haemoglobin H disease; haemoglobin H disease, deletional; HBH
Parent terms: is a alpha thalassemia
